Gene list: NCI-H522
Species: Homo sapiens
Database: Harmonizome dataset GDSC Cell Line Gene Expression Profiles
Set type: cell line
Association: gene-cell line associations by differential expression of gene across cell lines
Measurement: gene expression by microarray

High expression (298):
RAD17, SRPK1, ANO3, ZNF236, ZSCAN16, ZFAND3, PHF3, SCUBE3, LUZP1, ANKMY2, AGBL2, EVI5, FNBP1L, BCL10, EPHA5, MAPK14, ATP2B1, KBTBD4, ARID5B, ZFP64, FAM168A, RNF8, ERBB4, SOSTDC1, SIRT5,
COLGALT2, NRG1, DEPTOR, ZC3H15, RAPGEF2, MBD5, MAP3K12, ZNF143, HEXIM1, HCCS, KRABD4, HDAC9, SEMA3D, PBX2, H2AJ, MTCH1, HSPA1L, RANBP10, ITGAV, ACOT13, CMTR1, GLO1, OSBPL10, DSCC1, CAP2,
NPEPPS, FAM234B, RBM15B, FOLH1, PCGF2, STK38, OGA, FOLH1B, SFMBT1, BICRA, NOL7, SIRT4, FKBP1B, DDAH1, BPHL, TRO, SFRP4, WDR47, PDE6D, COL14A1, PIP4K2B, HDAC6, PCDHA9, MOCS1, ALDH7A1,
TMEM94, CACNB3, MRPL13, BTBD3, PARG, PHF21A, DDAH2, RND2, MAP2, ZBTB14, TUBD1, CCDC90B, RWDD3, PIGZ, SNX15, ZMYM4, SLC6A16, CECR7, PHYH, FZD8, GPR161, CYP26A1, GSPT2, LGSN, ISL1,
DOCK1, TRIM37, RERE, ZNF43, KIF3C, APPBP2, FAM8A1, ZNHIT3, COL11A1, DYNC2I1, TP53I3, SLC35E2A, USP34, ALDH1A1, SLC25A14, PPM1D, ITSN1, GPRASP3, SEC14L1, NR2F1, GPRASP1, NUP160, ZNF20, UFC1, PDGFC,
RAB4A, GPC4, USP27X, ARMCX5, MMP16, AGPAT1, ZBTB40, HEBP1, SAP130, SUPT7L, RSF1, NFYA, KCND1, OTUB2, KCNQ1DN, KIAA0319, FMNL2, CHST2, ZMYM1, ZC4H2, USP25, NELL2, PRAF2, RAD51D, COL5A2,
CA5B, ZNF26, GET1, TUBB3, TTC23, FXR1, JARID2, CPT1A, ZMYM6, ZNF76, SEMA3A, ACOX1, PPP3CB, RHOBTB1, NKIRAS2, NHLRC2, SPAG16, DNM3, PHLPP2, ASCC1, TRIP12, ARHGEF10, KDM5B, HBP1, SOX2,
PRIM2, GAB2, ZKSCAN4, MED7, HAPLN1, TUBG2, RGL2, H2AC11, MACF1, GCG, SEMA4F, SPRED2, FANCE, ATP11B, GLI1, DLG4, RAB33B, CADM1, CDYL, ASNSD1, TAF15, CTNNA3, ECH1, RCAN3, ZNF217,
GLRB, RBMX2, KIF13A, GABBR1, CASKIN2, SMARCA1, DECR2, TCEAL4, BMPR2, HIBCH, APBB2, PUM1, LRRC37A, VPS26A, DLGAP1, XKR8, ECEL1, DDX52, ARID1A, CUL2, CXADR, CASP9, ANKRD36B, CNTNAP1, GRIA2,
SOX4, TSG101, FAM89B, WIF1, FIG4, TAF9, TDP2, NBPF10, WIPF2, CTNNBIP1, KCNQ2, ZNF467, ZFYVE9, ZNF84, SCAMP1, TRPS1, PIGF, DEDD, ZFP2, RANBP9, SUOX, CEP68, LRP4, SEPTIN10, MOAP1,
RDH14, PCDHB3, DRC11, ZNF280A, PCGF3, LOC51145, EXOC7, ZNF248, SLC30A5, LIPT1, ZNF329, ARHGEF9, ANKRD6, FTSJ3, TUBB2B, PARP16, TAF11, KCTD7, LINC00339, ZNF85, TLK2, TRIM23, BBS9, CNNM2, BCAS3,
AP2B1, E2F3, AHSA2P, PDK2, PPARD, BCORL1, NIT1, KAT6B, CELF1, RCE1, FAM149B1, ZNF345, TMEM35A, CBX1, FBXO11, TTC33, HOXA7, LRRC20, GPR153, RBM4B, LIMS1, TMEM185B, SEMA3C

Low expression (222):
ALDOA, SLC30A1, NMI, PKM, OAS2, PLOD2, ERCC1, RAG2, DNAAF11, PLAUR, ANKRD10, MRPL58, IPO8, SMR3A, NCOA4, GCNT2, MT2A, COQ3, SYNE1, TNFRSF17, MTRR, LAMA2, ATXN1, HRH1, EIF6,
ANK3, MT1E, MAP3K5, HLA-DQB1, SHMT2, ACSM3, DUS1L, TFDP1, H4C4, SPN, RPN1, MAN2C1, PTGES, NXPH4, SETD6, BIRC3, IFI44, CREB5, FHL2, PCTP, NECTIN1, DPM2, EFNB2, SLC7A11, GBP1,
SCARB1, CD47, H2AC13, CCL2, LY96, ENO1, OAS1, CD82, SERPINI2, SLC43A3, IGHD, BHLHE41, SPA17, CDK5RAP1, RANGAP1, NDUFS7, CRYBG1, TMEM11, ITPRID2, SNX19, TNFSF15, COPE, MT1H, NABP1, SLC20A1,
PSG4, MRPL48, RGS3, HCG9, CEP41, SLC1A5, BAG1, NCAM1, CASP4, ELOVL6, IGL, CYP17A1, CMKLR2, RPL26L1, CDH8, PDZRN3, EIF3B, GMPR, MLNR, EXOSC5, SLC25A32, OAZ1, SCUBE2, PALLD, MPZ,
AARS1, PCID2, TMLHE, NAV2, DNAJC3, BMPR1B, FBXW10B, NAT1, PUS1, CTSE, MKRN3, DDN, PCNX2, USP10, S100A11, PRSS3P2, AGT, ARL6IP4, TRERF1, COPS3, LMO4, ISG20, SEZ6L, TRIM22, PPP3CA,
SIK1, MORC1, GPSM3, ITGA2, TARS2, IL37, TOMM40, PPM1H, SMR3B, GRHL2, CHI3L1, CCND2, SLC26A4, TAPBPL, SYTL2, PKIA, POLE3, PAPPA, ZNF302, CRKL, DNAI7, NUBPL, IL15, SLCO1A2, MT1G,
GAPDH, IL1B, TEX13A, ETS2, PLTP, MTMR7, SPRR1A, GALNT6, CCDC25, ARMCX3, RASSF4, TSFM, ARF1, RPN2, KIR3DL2, KIT, LOC57399, CCKBR, MVK, MBNL2, ABHD4, BMP15, HK2, LGALS9, BCL2,
TFAP2A, PDLIM5, RAD1, ACTA2, MIF, STK24, AGK, LMO3, CYP2J2, TLX3, DPP6, NUDT15, PCYT1A, TSPAN5, SP100, SREBF1, TMEM165, ATP5F1B, SERPINE1, TVP23B, C6, CHRNB3, RUVBL1, GREM2, MEF2C,
MAST4, PA2G4, NACA2, IDH3A, SLC3A2, ARSD, GIMAP6, MIA2, RORA, PLP1, SGF29, ACSL3, DCAF10, TNIK, RLN1, MT1M, GPNMB, TMOD1, HABP2, PDE11A, IPCEF1, S100A4
